GO term: ADP metabolic process
Species: Homo sapiens
Database: Gene Ontology annotations
Description: The chemical reactions and pathways involving ADP, adenosine 5'-diphosphate.
Identifier: GO:0046031
Synonyms: ADP metabolism
Parent terms: is a purine ribonucleotide metabolic process; is a purine ribonucleoside diphosphate metabolic process
Child terms with annotated genes: ADP biosynthetic process (6); ADP catabolic process (40)
Aspect: biological process
Evidence codes: IEA electronic annotation; ISS sequence or structural similarity

Genes annotated directly (2):
- AMPD3 (adenosine monophosphate deaminase 3): involved in, IEA
- BAD (BCL2 associated agonist of cell death): involved in, ISS

Further genes annotated to more specific terms (45):
ADPGK, AK1, AK2, AK3, AK4, AK4P3, AK5, ALDOA, ALDOB, ALDOC, BPGM, ENO1, ENO2, ENO3, ENO4, ENTPD1, FOXK1, FOXK2, GAPDH, GAPDHS, GCK, GPI, HK1, HK2, HK3,
HKDC1, LDHA, NT5E, PFKFB1, PFKFB2, PFKFB3, PFKFB4, PFKL, PFKM, PFKP, PGAM1, PGAM2, PGAM4, PGK1, PGK2, PGM1, PKLR, PKM, TPI1, UCP2
